Phenotype: abnormal chromosome segregation
Species: Schizosaccharomyces pombe
Database: PomBase single-locus phenotype annotations
Description: A cellular process phenotype in which chromosome segregation is abnormal. Chromosome segregation begins with the alignment of chromosomes at the metaphase plate, includes sister chromatid separation, and ends when chromosomes have completed movement to the spindle poles.
Identifier: FYPO:0000029
Synonyms: chromosome segregation defects
Parent terms: is a abnormal cellular process
Child terms with annotated genes: abnormal mitotic sister chromatid segregation (326); abnormal meiotic chromosome segregation (75); abnormal chromosome condensation (24); lagging chromosomes (86); abnormal chromosome segregation during G1 to G0 transition (3)
Further genes annotated only to more specific terms: 357

Genes whose perturbation gives this phenotype (12):
- ago1 (argonaute): ago1delta (deletion, microscopy) PMID:37445861
- cdc2 (cyclin-dependent protein kinase Cdk1/Cdc2): cdc2-DL5 (amino_acid_mutation, Overexpression, microscopy) PMID:2038306
- cut3 (condensin complex SMC subunit Smc4): cut3-477 (amino_acid_mutation, Knockdown, microscopy) PMID:26869222
- iec1 (Ino80 complex subunit Iec1): iec1delta (deletion, microscopy) PMID:37445861
- iec3 (Ino80 complex subunit Iec3): iec3delta (deletion, microscopy) PMID:37445861
- ies4 (Ino80 complex subunit Ies4): ies4delta (deletion, microscopy) PMID:37445861
- mca1 (transcription factor): mca1+ (wild_type, Overexpression, Plasmid maintenance assay) PMID:41984257
- mor2 (morphogenesis protein Mor2): mor2-786 (nucleotide_mutation, Not assayed or wild type, microscopy) PMID:38442865
- nrm1 (protein nrm1): nrm1delta (deletion, microscopy) PMID:37445861
- pka1 (cAMP-dependent protein kinase catalytic subunit Pka1): pka1delta (deletion, Plasmid maintenance assay) PMID:41984257
- top3 (DNA topoisomerase III): top3-134 (unknown, Not assayed or wild type, microscopy) PMID:15340008
- yox1 (MBF complex corepressor Yox1): yox1delta (deletion, microscopy) PMID:37445861
